Cell type: Myoepithelial cell, Breast, Ductal Breast Carcinoma
Species: Homo sapiens
Database: CellMarker 2.0
Cell Ontology: CL:0000185
Papers: Impact of Epithelial-Stromal Interactions on Peritumoral Fibroblasts in Ductal Carcinoma in Situ. Journal of the National Cancer Institute 2019 (PMID 30816935)
Tissue: Breast
Condition: Ductal Breast Carcinoma

Marker genes (1):
- KRT14 (keratin 14): reported as CK14; review (PMID 30816935)
